Organism: Mus musculus
Source: miEAA, NPInter mature

microRNAs (2):
mmu-miR-27b-3p, mmu-miR-27a-3p

microRNA set: Nrp2
